# ADCY9

Organism: Homo sapiens
Source: Enrichr library BioPlex 2017
Set type: proteins that physically interact with the named protein or belong to its complex
Resource: http://bioplex.hms.harvard.edu/

Genes (12):
AREG, CD27, GINM1, GPR21, IER3IP1, LGALS3, LGALS8, NEMP1, PIANP, PXYLP1, SLC20A1, STX7
